Gene list: vesicle-mediated transport in synapse (GO:0099003)
Species: Danio rerio
Database: FishEnrichr library GO Biological Process 2018
Set type: genes annotated to a Gene Ontology biological process

Genes (16):
ap3d1, cdk5, fcho2, kif5aa, kif5ab, kif5c, ophn1, si:ch211-233a24, si:dkey-110c1, syt1a, syt1b, syt2a, syt5a, syt5b, syt8, unc13c
